Organism: Homo sapiens
Source: Enrichr library lncHUB lncRNA Co-Expression
Set type: genes whose expression correlates most with the named gene across public RNA-seq samples
Resource: https://amp.pharm.mssm.edu/lnchub/

Genes (100):
- ACSBG2 (acyl-CoA synthetase bubblegum family member 2)
- ACTL7A (actin like 7A)
- ACTL7B (actin like 7B)
- ACTL9 (actin like 9)
- ACTRT2 (actin related protein T2)
- ADAM30 (ADAM metallopeptidase domain 30)
- ALS2 (alsin Rho guanine nucleotide exchange factor ALS2)
- ANKRD7 (ankyrin repeat domain 7)
- BOD1L2 (biorientation of chromosomes in cell division 1 like 2)
- BPIFA3 (BPI fold containing family A member 3)
- C10orf62 (chromosome 10 open reading frame 62)
- C12orf71 (chromosome 12 open reading frame 71)
- C16orf78 (chromosome 16 open reading frame 78)
- C16orf82 (chromosome 16 open reading frame 82)
- C20orf173 (chromosome 20 open reading frame 173)
- CCDC200 (coiled-coil domain containing 200)
- CCDC42 (coiled-coil domain containing 42)
- CCDC62 (coiled-coil domain containing 62)
- CCDC70 (coiled-coil domain containing 70)
- CCT8L2 (chaperonin containing TCP1 subunit 8 like 2)
- CD244 (CD244 molecule)
- CD34 (CD34 molecule)
- CD38 (CD38 molecule)
- CD96 (CD96 molecule)
- CDK6 (cyclin dependent kinase 6)
- CETN1 (centrin 1)
- CIITA (class II major histocompatibility complex transactivator)
- CIMIP4 (ciliary microtubule inner protein 4)
- CMTM2 (CKLF like MARVEL transmembrane domain containing 2)
- CNTRL (centriolin)
- CSF3R (colony stimulating factor 3 receptor)
- CYLC2 (cylicin 2)
- DOK3 (docking protein 3)
- ETV6 (ETS variant transcription factor 6)
- FAM117A (family with sequence similarity 117 member A)
- FAM24A (family with sequence similarity 24 member A)
- GARIN3 (golgi associated RAB2 interactor family member 3)
- GFI1 (growth factor independent 1 transcriptional repressor)
- GK2 (glycerol kinase 2)
- GRAPL (GRB2 related adaptor protein like)
- H1-7 (H1.7 linker histone)
- HMGB4 (high mobility group box 4)
- INPP5D (inositol polyphosphate-5-phosphatase D)
- IQCF2 (IQ motif containing F2)
- IQCF3 (IQ motif containing F3)
- IRGC (immunity related GTPase cinema)
- ITGA4 (integrin subunit alpha 4)
- KIF2B (kinesin family member 2B)
- LELP1 (late cornified envelope like proline rich 1)
- LOXHD1 (lipoxygenase homology PLAT domains 1)
- MAN1A1 (mannosidase alpha class 1A member 1)
- MIS18BP1 (MIS18 binding protein 1)
- NTNG2 (netrin G2)
- ODF1 (outer dense fiber of sperm tails 1)
- OR13D1 (olfactory receptor family 13 subfamily D member 1)
- OR3A1 (olfactory receptor family 3 subfamily A member 1)
- OR6J1 (olfactory receptor family 6 subfamily J member 1)
- P3R3URF (PIK3R3 upstream open reading frame)
- PDHA2 (pyruvate dehydrogenase E1 subunit alpha 2)
- PGK2 (phosphoglycerate kinase 2)
- PHF7 (PHD finger protein 7)
- POLE (DNA polymerase epsilon, catalytic subunit)
- POM121L12 (POM121 transmembrane nucleoporin like 12)
- POU4F1 (POU class 4 homeobox 1)
- PPP3R2 (protein phosphatase 3 regulatory subunit B, beta)
- PRM1 (protamine 1)
- PRM2 (protamine 2)
- PRM3 (protamine 3)
- PRR30 (proline rich 30)
- PTX4 (pentraxin 4)
- RUNX1T1 (RUNX1 partner transcriptional co-repressor 1)
- RXFP2 (relaxin family peptide receptor 2)
- SBK3 (SH3 domain binding kinase family member 3)
- SCP2D1 (SCP2 sterol binding domain containing 1)
- SEPTIN12 (septin 12)
- SLC22A16 (solute carrier family 22 member 16)
- SPEM1 (spermatid maturation 1)
- SPEM2 (SPEM family member 2)
- SPPL2C (signal peptide peptidase like 2C)
- SSMEM1 (serine rich single-pass membrane protein 1)
- SUN5 (Sad1 and UNC84 domain containing 5)
- SYNE3 (spectrin repeat containing nuclear envelope family member 3)
- TAS2R10 (taste 2 receptor member 10)
- TAS2R9 (taste 2 receptor member 9)
- TEC (tec protein tyrosine kinase)
- TEX38 (testis expressed 38)
- TEX44 (testis expressed 44)
- TEX51 (testis expressed 51)
- TNP2 (transition protein 2)
- TPD52L3 (TPD52 like 3)
- TSPAN16 (tetraspanin 16)
- TSSK1B (testis specific serine kinase 1B)
- TXK (TXK tyrosine kinase)
- UBA7 (ubiquitin like modifier activating enzyme 7)
- UBASH3B (ubiquitin associated and SH3 domain containing B)
- UBQLN3 (ubiquilin 3)
- ZMYM6 (zinc finger MYM-type containing 6)
- ZNF107 (zinc finger protein 107)
- ZNRF4 (zinc and ring finger 4)
- ZPBP (zona pellucida binding protein)

Set: LINC00692
